negative regulation of oocyte maturation (GO:1900194)
Caenorhabditis elegans, WormEnrichr library GO Biological Process GeneRIF Predicted zscore

Set type: genes predicted for the term from their co-expression with genes already linked to it

Genes (200):
abi-1, acs-13, aly-2, ari-1.4, B0432.8, C04B4.2, C06A5.8, C08F8.3, C17E7.9, C27C12.3, C27D9.1, C49F5.6, C50B6.3, C50E3.11, C50E3.12, C50E3.5, cbd-1, cdc-25.1, cec-10, cec-7, ced-2, ced-3, cey-2, cey-3, chl-1,
com-1, cpar-1, cpb-3, cpg-1, cyb-2.1, cyb-2.2, cyk-4, daf-18, deps-1, dgtr-1, dnj-5, dnsn-1, dut-1, egg-1, egg-3, egg-6, ent-5, era-1, ergo-1, exo-3, F02E8.4, F14D7.2, F14H3.5, F23D12.2, F40F8.11,
F41G3.6, F48A11.4, F54D10.7, F56C9.3, F56C9.6, F57A10.4, fem-3, fsn-1, gex-5, gla-3, gld-3, gln-5, glp-1, gpd-1, gpd-4, gyg-2, H04D03.2, har-2, hcp-3, hmg-12, hmg-20, hop-1, hrde-1, hsr-9, icp-1,
ifet-1, ima-1, ima-2, inx-22, isw-1, K09E3.7, kca-1, klc-1, klp-15, klp-16, klp-18, let-99, lex-1, lotr-1, M151.7, maph-1.2, marc-3, mbtr-1, mcm-10, mcm-3, meg-1, meg-2, meg-3, meg-4, mei-1,
memi-1, memi-2, memi-3, mex-1, mex-5, mex-6, mig-5, mina-1, mip-1, mip-2, mre-11, mrp-4, nasp-2, nefr-1, neg-1, nemp-1, nos-1, nse-1, ntl-2.2, oma-2, ooc-3, oops-1, orc-1, orc-3, orc-4,
otub-4, par-3, pgap-1, picc-1, pid-3, plk-1, pold-1, polh-1, pos-1, psf-3, ptr-2, puf-10, puf-11, puf-3, puf-5, puf-6, puf-7, pup-2, R04D3.3, R09A8.2, R74.8, rad-51, rcor-1, rfc-3, rif-1.1,
rnp-8, rnr-1, samp-1, scc-1, sip-1, snpc-1.2, spn-4, sqv-5, such-1, sun-1, sup-17, syp-5, T01C3.3, T05F1.2, T19H12.2, T22D1.5, T24D1.2, T24D1.3, taf-6.1, tbp-1, tcab-1, tdc-1, tdp-1, tdpt-1, trcs-1,
trcs-2, unc-59, unc-71, unc-85, usip-1, W03C9.2, W06B4.1, wago-1, wbp-11, wdr-5.3, wee-1.3, xnd-1, Y106G6H.6, Y14H12B.2, Y24F12A.1, Y49F6B.9, Y54F10AM.11, Y54G9A.5, Y69A2AR.1, Y69H2.7, zhp-4, zif-1, zipt-7.1, ZK616.5, zyg-11
